Organism: Homo sapiens
Source: Harmonizome dataset HMDB Metabolites of Enzymes
Set type: metabolite
Association: protein-metabolite associations by manual literature curation
Measurement: association by literature curation

Genes (34):
APOA1, APOA4, APOA5, APOB, APOC3, APOE, CD36, CEL, CES1, CETP, CPT1A, CPT1B, CPT2, DGAT1, DGAT2, LIPA, LIPC, LIPE, LIPF, LIPG, LPL, MGLL, MOGAT1, MOGAT2, MOGAT3,
MTTP, P4HB, PLB1, PNLIP, PNLIPRP1, PNLIPRP2, PNPLA3, PNPLA4, SLC27A1

Gene set: TG(20:3(5Z,8Z,11Z)/20:3n6/20:3n6)
Link: http://www.hmdb.ca/metabolites/HMDB51199
